Organism: Saccharomyces cerevisiae
Source: YeastCyc, ConsensusPathDB

Genes (5):
- ADI1 (acireductone dioxygenase (Ni2+-requiring))
- MRI1 (S-methyl-5-thioribose-1-phosphate isomerase MRI1)
- UTR4 (putative acireductone synthase UTR4)
- MEU1 (S-methyl-5-thioadenosine phosphorylase)
- MDE1 (methylthioribulose 1-phosphate dehydratase MDE1)

Pathway: methionine salvage pathway
